WP_MIR_TARGETED_GENES_IN_MUSCLE_CELL
Homo sapiens, MSigDB 2026.2.Hs, WikiPathways

miR targeted genes in muscle cell

Exact source: WP2005

Members (352):
ABCG2, ABHD10, ACAA2, ACP2, ACVR1B, ADAMTSL4-AS1, ADAR, ADIPOR2, AGO3, AMIGO2, ANAPC1, ANKFY1, ANP32B, ANPEP, AP3B1, AP3D1, ARCN1, ARF4, ARHGDIA, ARID1A, ARID4B, ASH2L, ATAD3B, ATG9A, ATP2A2,
ATP6V0A1, ATP6V0E1, ATP6V1C1, ATRX, AXL, BACE1, BACH1, BCL2, BET1, BRPF3, C1QBP, CA12, CACNA2D1, CALCOCO2, CAMTA1, CAND1, CAPG, CARHSP1, CBFB, CCN1, CCND1, CCNG1, CD164, CDCP1, CDIPT,
CDK5RAP1, CDK5RAP3, CDK6, CDKAL1, CDKN1A, CDKN1B, CEBPB, CHD1, CHMP2A, CHORDC1, CIAO2A, CLDN1, CLOCK, CNOT9, COIL, COL1A1, COL1A2, COL3A1, COMMD9, CORO1C, CPNE8, CPOX, CSDE1, CSF1, CSNK1D,
CSRP1, CTNNB1, CTSC, CUL4B, CXCL12, CYP1B1, CYP51A1, DHX15, DHX40, DMTF1, DNAJB1, DNMT3A, DOCK5, DOCK7, DSG2, E2F1, E2F3, EGFR, EHMT1, EHMT2, EIF4E, ELMOD2, ERBB2, ERBB3, ERG,
ESR1, EZH2, FADS2, FAR1, FGF2, FMNL2, FNDC3A, FNDC3B, FRG1, FSTL1, G6PD, GAK, GALNT1, GALNT7, GEMIN7, GFM1, GFPT1, GJA1, GNA13, GNL3L, GNPNAT1, GPAM, GPD2, GRIA2, GRPEL2,
GSTM4, HACD3, HDAC4, HES1, HIPK3, HMGA1, HMOX1, HSD17B12, HSDL1, HYAL3, IFRD1, IGF2BP1, IGF2R, IPO4, IRS1, ITGA2, ITGB4, KCNQ1, KIT, KPNA3, KRAS, LAMC1, LAMC2, LAMTOR3, LAMTOR5,
LCLAT1, LMNB2, LPL, LRP1, LRRC8A, LTN1, LUZP1, MAGT1, MAPK12, MAPK14, MAPK7, MATR3, MBNL1, MCL1, MET, MIR133A1, MIR133A2, MIR143, MIR155, MIR17, MIR20A, MIR223, MIR29A, MIR29B1, MIR29B2,
MIR29C, MIR34A, MIR34B, MIR34C, MIR92A2, MIRLET7B, MIRLET7C, MIRLET7D, MIRLET7E, MIRLET7F1, MIRLET7F2, MIRLET7G, MOV10, MPZL1, MRC2, MRPL20, MRPS24, MTHFD2, MTPN, MTRR, MYLIP, MYO10, MYO1E, NAA15, NAPG,
NCEH1, NCOA3, NEDD4, NELFCD, NF2, NFIA, NHERF2, NOTCH1, NOTCH2, NRP1, NT5E, NUCB1, NUCLEOLIN, NUFIP2, NXN, P4HA2, PAFAH1B2, PANX1, PDCD4, PDE3A, PDLIM5, PDLIM7, PGM1, PGRMC1, PHLDB2,
PICALM, PISD, PKM, PKN2, PLK1, PODXL, POGLUT3, POLA2, POLD2, POLE4, POLR2C, PPIB, PPIF, PPP1R7, PPP3CA, PRKCI, PSAT1, PTBP2, PTGES3L-AARSD1, PTMA, PTPA, PTPRF, PTPRJ, PWP1, PXDN,
RAB27B, RAB30, RAB34, RAB6A, RAD23B, RAI14, RARS1, RAVER2, RB1, RBMS1, RCN2, RDH10, RFT1, RHEB, RHOG, RTN4, SCAMP1, SCYL1, SDCBP, SEC23A, SEC24A, SEC62, SERP1, SFXN1, SH3BGRL3,
SH3BP4, SHOC2, SLC12A2, SLC12A4, SLC1A4, SLC25A1, SLC25A13, SLC25A24, SLC25A32, SLC38A1, SLC38A2, SLC38A5, SLC4A10, SLC4A7, SLC7A11, SLC7A6, SNAP23, SNAP29, SNX15, SNX6, SPARC, SPCS3, SPRYD4, SPTLC1, SRF,
SRPRB, SRSF10, SRSF9, SSNA1, STRN, STX7, SYNE1, SYNE2, SYPL1, TBCA, TDG, TGFBR2, THBS1, TM6SF1, TMED10, TMED2, TMED3, TMED7, TMEM109, TMEM41B, TMEM43, TMEM87A, TMT1A, TNFAIP2, TNFRSF10B,
TP53INP1, TPM1, TPM2, TPM3, TPM4, TPPP3, TRAM1, TTC9C, TUSC2, TXN2, TXNRD1, TYMS, UAP1, UBE2J1, UBE4A, UHRF1, USP1, VEZT, VPS39, VSNL1, WDFY1, WDR11, WDR82, WNT5A, YWHAQ,
ZEB1, ZNF622
